# Cystic Echinococcosis

Organism: Homo sapiens
Source: Harmonizome dataset DisGeNET Gene-Phenotype Associations
Set type: phenotype
Association: gene-phenotype associations curated from genetic association studies
Measurement: genetic association by data aggregation from genome-wide association and other genetic association studies

An echinococcosis that is caused by the larvae of Echinococcus granulosus. Hepatic involvement can result in abdominal pain, a mass in the hepatic area, and biliary duct obstruction. Pulmonary involvement can produce chest pain, cough, and hemoptysis. Rupture of the cysts produce fever, urticaria, eosinophilia, and anaphylactic shock, as well as cyst dissemination. Brain, bone, heart can also be infected. (Human Disease Ontology, DOID_1495)

Genes (43):
CD1A CD28 CD68 DHFR EPC1 F12 FLNB GSTK1 GZMB HLA-DRB1 HLA-G IFNA1 IFNA13 IFNG IL10 IL17A IL23A IL4 IL9 KLRC4-KLRK1 KLRK1 KRT20 MPO MS4A1 MT-CO1
NXF1 PAEP PRDX6 PRTN3 SEC14L2 SLCO6A1 SMAD4 SMAD9 SYF2 TAP1 TAP2 TLR2 TLR4 TSPAN1 TSPAN6 TXN USO1 WDR11

Link: https://www.disgenet.org/browser/0/1/0/C4303092
